Gene list: mid
Species: Homo sapiens
Database: Harmonizome dataset GeneRIF Biological Term Annotations
Set type: biological term
Association: gene-biological term associations from literature-supported statements describing functions of genes
Measurement: association by literature curation

Genes (34):
ADRA1A, TECTA, MIR196A2, ENG, MIR20A, UCN, CD209, EIF2S1, NPPB, NPPA, FEN1, FMR1, ATF6, ERN1, JUNB, STAR, ADRA1D, AGO2, HOXB8, CYP19A1, MRC1, XBP1, TERT, MIR196A1, BIN1,
CAV1, AJAP1, SLC18A2, AGO1, PATL1, ADRA1B, CCNA2, AGTR2, EIF2AK3
